# translobula plate neuron vGlutTlpnew1

Organism: Drosophila melanogaster
Source: Alliance of Genome Resources curated wild-type expression

Translobula plate neuron with dendritic terminals in lobula layers 4 to 6 and in all layers of the lobula plate. It is a glutamatergic neuron (Raghu and Borst, 2011).

Genes expressed here (1):
- VGlut (Vesicular glutamate transporter): (adult stage, in situ reporter) PMID:21573163

Identifier: FBbt:00110099
Synonyms: vGlutTlpnew1
Parent terms: is a translobula plate neuron; is a adult glutamatergic neuron
